Organism: Rattus norvegicus
Source: Gene Ontology annotations
Aspect: molecular function
Evidence codes: IBA biological aspect of ancestor; IEA electronic annotation; ISO sequence orthology

Genes annotated directly (1):
- Engase: enables, IEA; IBA; ISO

GO term: mannosyl-glycoprotein endo-beta-N-acetylglucosaminidase activity
Catalysis of the endohydrolysis of the N,N'-diacetylchitobiosyl unit in high-mannose glycopeptides and glycoproteins containing the -[Man(GlcNAc)2]Asn-structure. One N-acetyl-D-glucosamine residue remains attached to the protein; the rest of the oligosaccharide is released intact.
Identifier: GO:0033925
Parent terms: is a hydrolase activity, hydrolyzing O-glycosyl compounds
